Organism: Mus musculus
Source: miEAA, GO Annotations indirect mature

microRNAs (20):
- mmu-miR-669c-3p
- mmu-miR-1195
- mmu-miR-298-5p
- mmu-miR-144-3p
- mmu-miR-672-3p
- mmu-miR-467f
- mmu-miR-362-3p
- mmu-miR-3089-5p
- mmu-miR-466f-3p
- mmu-miR-16-1-3p
- mmu-miR-503-3p
- mmu-miR-329-3p
- mmu-miR-1199-5p
- mmu-miR-466i-3p
- mmu-miR-8118
- mmu-miR-709
- mmu-miR-466q
- mmu-miR-335-3p
- mmu-miR-7212-3p
- mmu-miR-5135

microRNA set: foramen ovale closure (GO:0035922)
